hyperekplexia
Mus musculus, Alliance of Genome Resources disease annotations

A nervous system disease characterized by an exaggerated startle response to sudden, unexpected auditory or tactile stimuli and hypertonia.

Identifier: DOID:0060695
Synonyms: congenital stiff man syndrome; exagerrated startle reflex; exaggerated startle reaction; hyperekplexias; Kok disease; startle disease
Parent terms: is a central nervous system disease; is a Muscle Rigidity
Child terms with annotated genes: hyperekplexia 1 (1); hyperekplexia 2 (1); hyperekplexia 3 (1); developmental and epileptic encephalopathy 8 (1); hyperekplexia 4 (1); Stiff-Person syndrome (2)
Evidence codes: IEA electronic annotation; TAS traceable author statement

Associated genes (1):
- Glra1 (glycine receptor, alpha 1 subunit): implicated via orthology, IEA based on glra1 (Dre) | implicated, TAS (Glra1<m1Cpai>) PMID:28724750

Further genes annotated to more specific terms (6):
- Arhgef9 (CDC42 guanine nucleotide exchange factor 9)
- Atad1 (ATPase family, AAA domain containing 1)
- Glrb (glycine receptor, beta subunit)
- Hsd17b4 (hydroxysteroid (17-beta) dehydrogenase 4)
- Slc6a5 (solute carrier family 6 (neurotransmitter transporter, glycine), member 5)
- Trak1 (trafficking protein, kinesin binding 1)
